negative regulation of TOR signaling
Macaca mulatta, Gene Ontology annotations

Any process that stops, prevents, or reduces the frequency, rate or extent of TOR signaling.

Identifier: GO:0032007
Synonyms: down regulation of TOR signaling pathway; down-regulation of TOR signaling pathway; downregulation of TOR signaling pathway; negative regulation of target of rapamycin signaling pathway; negative regulation of target of rapamycin signalling pathway; negative regulation of TOR signaling pathway
Parent terms: is a regulation of TOR signaling; is a negative regulation of intracellular signal transduction
Regulates: negatively regulates TOR signaling
Child terms with annotated genes: negative regulation of TORC2 signaling (3); negative regulation of TORC1 signaling (47)
Aspect: biological process
Evidence codes: IBA biological aspect of ancestor; IEA electronic annotation; ISS sequence or structural similarity

Genes annotated directly (7):
- PREX1 (phosphatidylinositol-3,4,5-trisphosphate dependent Rac exchange factor 1): involved in, IBA
- MINAR1 (membrane integral NOTCH2 associated receptor 1): involved in, IEA; IBA
- FLCN (folliculin): involved in, ISS
- PREX2 (phosphatidylinositol-3,4,5-trisphosphate dependent Rac exchange factor 2): involved in, IBA
- DDIT4 (DNA damage inducible transcript 4): involved in, IEA; IBA
- FNIP1 (folliculin interacting protein 1): involved in, ISS
- TIPE1 (TNF alpha induced protein 8 like 1): involved in, IBA

Genes annotated directly: involved in, IEA (13):
- AKT1S1 (AKT1 substrate 1)
- DEPTOR (DEP domain containing MTOR interacting protein)
- GSK3B (glycogen synthase kinase 3 beta)
- NPRL3 (NPR3 like, GATOR1 complex subunit)
- PRKAA1 (protein kinase AMP-activated catalytic subunit alpha 1)
- PRKAA2 (protein kinase AMP-activated catalytic subunit alpha 2)
- RPS6KA1 (ribosomal protein S6 kinase A1)
- SIRT1 (sirtuin 1)
- TBC1D13 (TBC1 domain family member 13)
- TMEM127 (transmembrane protein 127)
- TSC2 (TSC complex subunit 2)
- UBR1 (ubiquitin protein ligase E3 component n-recognin 1)
- UBR2 (ubiquitin protein ligase E3 component n-recognin 2)

Genes annotated directly: involved in, IBA; IEA (4):
MAPKAPK5, SH3BP4, TBC1D7, TSC1

Further genes annotated to more specific terms (39):
- YWHAG (tyrosine 3-monooxygenase/tryptophan 5-monooxygenase activation protein gamma)
- VHL (von Hippel-Lindau tumor suppressor)
- MAPK3 (mitogen-activated protein kinase 3)
- UBE2N (ubiquitin conjugating enzyme E2 N)
- SAR1B (secretion associated Ras related GTPase 1B)
- YWHAZ (tyrosine 3-monooxygenase/tryptophan 5-monooxygenase activation protein zeta)
- NPRL2 (NPR2 like, GATOR1 complex subunit)
- SESN2 (sestrin 2)
- SPAAR (small regulatory polypeptide of amino acid response)
- SESN1 (sestrin 1)
- ATM (ATM serine/threonine kinase)
- PSENEN (presenilin enhancer, gamma-secretase subunit)
- KICS2 (KICSTOR subunit 2)
- ATXN3 (ataxin 3)
- PRKACB (protein kinase cAMP-activated catalytic subunit beta)
- GABARAP (GABA type A receptor-associated protein)
- ITFG2 (integrin alpha FG-GAP repeat containing 2)
- SZT2 (SZT2 subunit of KICSTOR complex)
- PELI1 (pellino E3 ubiquitin protein ligase 1)
- NPC1 (NPC intracellular cholesterol transporter 1)
- UBE3A (ubiquitin protein ligase E3A)
- UBE2D1 (ubiquitin conjugating enzyme E2 D1)
- USP7 (ubiquitin specific peptidase 7)
- STK11 (serine/threonine kinase 11)
- YWHAH (tyrosine 3-monooxygenase/tryptophan 5-monooxygenase activation protein eta)
- STING1 (stimulator of interferon response cGAMP interactor 1)
- TBK1 (TANK binding kinase 1)
- SESN3 (sestrin 3)
- KPTN (kaptin, actin binding protein)
- OTUD7B (OTU deubiquitinase 7B)
- RNF152 (ring finger protein 152)
- RPS6KB1 (ribosomal protein S6 kinase B1)
- RNF167 (ring finger protein 167)
- PRKACA (protein kinase cAMP-activated catalytic subunit alpha)
- CASTOR1 (cytosolic arginine sensor for mTORC1 subunit 1)
- A0A5F8ALB9
- SAR1A (secretion associated Ras related GTPase 1A)
- NLK (nemo like kinase)
- CASTOR2 (cytosolic arginine sensor for mTORC1 subunit 2)
